GO term: pantothenate transmembrane transport
Species: Danio rerio
Database: Gene Ontology annotations
Description: The process in which pantothenate is transported across a membrane. Pantothenate is the anion of pantothenic acid, the amide of beta-alanine and pantoic acid; it is a B complex vitamin that is a constituent of coenzyme A and is distributed ubiquitously in foods.
Identifier: GO:0015887
Synonyms: pantothenate membrane transport; pantothenate transport; vitamin B5 transport
Parent terms: is a monocarboxylic acid transport; is a vitamin transmembrane transport; is a modified amino acid transport; is a carboxylic acid transmembrane transport
Aspect: biological process
Evidence codes: IBA biological aspect of ancestor; IEA electronic annotation

Genes annotated directly (1):
- slc5a6a (solute carrier family 5 member 6a): involved in, IBA; IEA
